# arteriosclerotic cardiovascular disease

Organism: Mus musculus
Source: miEAA, MNDR mature

microRNAs (1):
- mmu-miR-33-5p
